histamine metabolic process
Rattus norvegicus, Gene Ontology annotations

The chemical reactions and pathways involving histamine, a physiologically active amine, found in plant and animal tissue and released from mast cells as part of an allergic reaction in humans.

Identifier: GO:0001692
Synonyms: histamine metabolism
Parent terms: is a biogenic amine metabolic process; is a imidazole-containing compound metabolic process
Child terms with annotated genes: histamine biosynthetic process (2); histamine catabolic process (1)
Aspect: biological process
Evidence codes: IDA direct assay; ISO sequence orthology

Genes annotated directly (2):
- Hnmt (histamine N-methyltransferase): involved in, IDA PMID:15739896; ISO
- Trh (thyrotropin releasing hormone): involved in, IDA PMID:17760865

Further genes annotated to more specific terms (2):
- Hdc (histidine decarboxylase)
- Prg3 (proteoglycan 3, pro eosinophil major basic protein 2)
